Set: Wasting
Species: Homo sapiens
Database: Enrichr library DisGeNET
Set type: genes associated with a disease
Resource: https://www.disgenet.org

Genes (21):
- BEST1 (bestrophin 1)
- BMI1 (BMI1 proto-oncogene, polycomb ring finger)
- CLCNKB (chloride voltage-gated channel Kb)
- CLDN16 (claudin 16)
- CYP24A1 (cytochrome P450 family 24 subfamily A member 1)
- DMD (dystrophin)
- DOCK11 (dedicator of cytokinesis 11)
- EEF1A1 (eukaryotic translation elongation factor 1 alpha 1)
- EEF1A2 (eukaryotic translation elongation factor 1 alpha 2)
- EGF (epidermal growth factor)
- FGF23 (fibroblast growth factor 23)
- IER5 (immediate early response 5)
- KCNJ10 (potassium inwardly rectifying channel subfamily J member 10)
- KL (klotho)
- MSTN (myostatin)
- NFKB1 (nuclear factor kappa B subunit 1)
- PTH (parathyroid hormone)
- RAG2 (recombination activating 2)
- REN (renin)
- SMAD4 (SMAD family member 4)
- UCP3 (uncoupling protein 3)
